TNNT2 (Homo sapiens): relations recorded in curated interaction databases

TNNT2 interacts with APP (BioGRID) [PMID 21832049]; KDM1A (IntAct/BioGRID) [PMID 23455924, 32296183]; MAP3K5 (HPRD) [PMID 12819028]; MLX (IntAct/BioGRID) [PMID 32296183]; MORF4L1 (IntAct/BioGRID) [PMID 32296183]; MORF4L2 (IntAct/BioGRID) [PMID 25416956]; MST1 (BioGRID) [PMID 18986304]; NOTCH3 (BioGRID) [PMID 25356737]; PPP2R5A (IntAct/BioGRID) [PMID 32296183]; PRKCA (HPRD) [PMID 8798526]; TNNC1 (BIND/IntAct/BioGRID/HPRD) [PMID 9560191, 12840750, 15542288]; TNNI1 (IntAct/BioGRID) [PMID 15542288, 32296183]; TNNI3 (BIND/IntAct/BioGRID) [PMID 9560191, 11904166, 12840750, 18986304]; TNNT1 (IntAct/BioGRID) [PMID 32296183]; TPM1 (BioGRID/HPRD) [PMID 6746613]; TRIM69 (IntAct/BioGRID) [PMID 32296183].
TNNT2 is in a complex with TNNC1 (IntAct) [PMID 12665242, 14681455, 15201162]; TNNI3 (IntAct) [PMID 12665242, 14681455, 15201162].